Bronchial wall thickening
Homo sapiens, Human Phenotype Ontology gene annotations

Radiological appearance of increased density around the walls of a bronchus or large bronchiole. This feature is thought to be related to edema involving the bronchial wall as well as the peribronchial interstitial space. If the cross section of a bronchus is captured in a radiograph or computed tomography image, it is said to have the appearance of a donut because of the central lucency representing the airway of the bronchus surrounded by a circular region of increased density.

Identifier: HP:0033542
Synonyms: Peribronchial cuffing; Peribronchial thickening
Parent terms: is a Abnormal bronchus morphology

Genes with this phenotype in their diseases (8):
- PAK2 (p21 (RAC1) activated kinase 2): Knobloch syndrome 2 (OMIM:618458, 1/2)
- FNIP1 (folliculin interacting protein 1): immunodeficiency 93 and hypertrophic cardiomyopathy (OMIM:619705, 1/3)
- IFT56 (intraflagellar transport 56): biliary, renal, neurologic, and skeletal syndrome (OMIM:619534, 1/6)
- SFTPC (surfactant protein C): surfactant metabolism dysfunction, pulmonary, 2 (OMIM:610913)
- HYDIN (HYDIN axonemal central pair apparatus protein): primary ciliary dyskinesia 5 (OMIM:608647, 1/1)
- AGR2 (anterior gradient 2, protein disulphide isomerase family member): respiratory infections, recurrent, and failure to thrive with or without diarrhea (OMIM:620233, 2/13)
- ABCA3 (ATP binding cassette subfamily A member 3): interstitial lung disease due to ABCA3 deficiency (OMIM:610921, 7/11)
- FLT3LG (fms related receptor tyrosine kinase 3 ligand): immunodeficiency 125 (OMIM:620926, 1/1)
